# replacing

Organism: Homo sapiens
Source: Harmonizome dataset Phosphosite Textmining Biological Term Annotations
Set type: biological term
Association: protein-biological term associations by occurrence of biological term in abstracts of publications describing phosphosite on protein
Measurement: association by text-mining

Genes (76):
DCK, PLEK, MAPKAPK2, SOS1, OPRM1, ATP1A1, IL6ST, PCNA, GRB10, PRKD1, KCNJ2, HCN4, GFPT1, RET, SYT12, RRM2, ITPR2, DOK1, CDKN1B, MAPK1, PTPN1, APP, VIM, PRL, ABCA4,
MLXIPL, INSR, NR3C1, MAPK3, BBC3, NME1, MAPK14, AKT1, GP1BA, SLC12A3, PRKG2, SUFU, ALOX5, GP1BB, ATXN1, CITED2, ITGA6, PRKAA1, SLC4A4, EN2, HSPB1, NRGN, FSCN1, PIP5K1C, PFKFB2,
MAX, SCN1B, CAPN2, AQP2, POLR2F, PDPK1, MAPKAPK3, PFKFB3, PRKCZ, PDE4D, CENPT, SRF, SCNN1A, ESR1, MYF5, SPR, STK38L, NKX3-1, TRPC6, CCKAR, IRS1, SREBF1, MYB, GBF1, CDK2,
SLC6A4
